OLQ
Caenorhabditis elegans, WormBase anatomy annotations

Neuron class of four neurons with ciliated endings and striated rootlets in the dorsal and ventral outer labial sensilla.

Identifier: WBbt:0006848
Parent terms: is a outer labial neuron
Child terms with annotated genes: OLQVR (342); OLQVL (462); OLQDR (343); OLQDL (463)
Further genes annotated only to more specific terms: 389

Genes expressed here (2):
- aqp-6 (Aquaporin): enriched, WBPaper00061340; WBPaper00061651
- tbb-4 (Tubulin beta-4 chain): enriched, WBPaper00061340; WBPaper00061651

Genes expressed here: enriched, WBPaper00061340 (297):
agr-1, AH9.3, air-1, air-2, apr-1, arrd-1, asp-4, aspm-1, ast-1, atz-1, bath-38, bmk-1, brd-1, bub-1, bub-3, C02B10.3, C03D6.9, C04A11.2, C05G5.5, C06E1.1, C06E7.4, C08F1.10, C08F1.6, C09G4.4, C16B8.4,
C24H12.1, C24H12.2, C27A7.5, C36B1.14, C39B5.2, C39E9.12, C40A11.4, C43D7.8, C46C11.4, C50F4.6, capg-2, cav-1, ccb-2, cdc-25.2, cdh-12, cdk-1, cdk-4, cdl-1, cdt-1, cec-5, cec-8, ced-11, ced-4, ced-8, ceh-31,
ceh-32, ceh-43, ceh-8, ces-2, chaf-1, cht-1, citk-1, citk-2, cks-1, clc-31, clec-113, clec-266, coel-1, col-111, cpf-1, crim-1, csc-1, ctf-18, ctf-8, cutl-20, cutl-29, cya-1, cyb-1, cyb-3, cyd-1,
cye-1, dex-1, div-1, duxl-1, dyf-7, E01G4.5, E02C12.11, ect-2, elof-1, enee-1, epg-8, erh-2, F19B10.1, F19G12.1, F19G12.3, F21D9.11, F22E5.20, F26F4.8, F33H2.3, F40G9.6, F44F1.6, F45E4.6, F48E3.6, F49B2.9, F53H1.4,
F54D5.5, F54E7.9, F58F9.1, fbxb-10, fbxb-100, fbxb-102, fbxb-105, fbxb-111, fbxb-18, fbxb-37, fbxb-41, fbxb-42, fbxb-43, fbxb-44, fbxb-45, fbxb-54, fbxb-65, fbxb-66, fbxb-70, fbxb-8, fbxc-18, fbxc-19, fbxl-2, frm-2, frm-4,
fzy-1, gcna-1, gfi-3, gmn-1, gogo-1, ham-1, hcp-1, hcp-2, hcp-3, hcp-4, hcp-6, her-1, hil-2, hil-3, him-10, his-24, hlh-3, hmg-1.1, hmg-1.2, hmg-6, hrpa-1, hst-2, htz-1, ify-1, igcm-3,
igcm-4, ins-2, ins-3, jbts-14, K02B12.2, K03H1.7, kbp-1, kbp-2, kle-2, klp-19, knl-2, knl-3, kvs-2, lelo-3, lem-3, let-418, let-504, lin-17, lin-32, lin-35, lin-53, lipl-7, lron-11, M01B12.4, M01D1.12,
M03B6.4, M110.9, mab-20, mcm-4, mcm-7, mdss-1, mel-28, mes-4, mis-12, mix-1, mom-5, mzt-1, ncam-1, ndc-80, nop-1, npp-16, nssp-59, nssp-75, orc-1, orc-3, pcn-1, pif-1, plk-1, pola-1, pold-2,
pri-1, pri-2, psf-3, pup-2, R04A9.7, rab-10, rabr-1, ral-1, rba-1, rfc-3, rfc-4, rif-1.1, rig-5, riok-1, rnr-1, rsa-1, rsa-2, sap-49, sas-5, sas-7, scc-1, sdz-10, sdz-14, sdz-4, sdz-9,
sem-5, set-1, sgo-1, shc-2, ska-3, skpt-1, skr-19, skr-21, sld-5, smc-3, smc-4, smrn-1, smu-2, snr-3, sox-2, spd-2, spdl-1, sptf-1, sto-1, sws-1, swsn-4, swsn-9, T04D1.2, T04H1.5, T05H4.11,
T14F9.2, T16A1.10, T23C6.4, T25E12.6, T27A1.2, tag-342, tba-6, thk-1, toe-2, tofu-6, top-2, tost-1, tpxl-1, ttc-5, ugt-50, unc-39, unc-61, unc-84, unc-86, ung-1, vab-3, W04A8.1, wapl-1, wee-1.3, Y17D7C.6,
Y17G9B.2, Y23H5A.2, Y27F2A.8, Y37E3.30, Y41D4A.3, Y45G5AM.7, Y46G5A.8, Y47D3A.1, Y47G6A.31, Y51H4A.1, Y51H7C.15, Y64G10A.7, Y69A2AR.28, Y71F9AL.6, Y71F9AL.7, Y75B8A.18, Y94H6A.3, zen-4, ZK1248.19, ZK930.6, ztf-11, zyg-1

Genes expressed here: enriched, WBPaper00061651 (87):
- acr-20 (AcetylCholine Receptor)
- arrd-16 (Arrestin C-terminal-like domain-containing protein)
- atic-1 (Bifunctional purine biosynthesis protein ATIC;Phosphoribosylaminoimidazolecarboxamide formyltransferase)
- B0205.13 (NADH dehydrogenase)
- B0205.14 (CX domain-containing protein)
- C11D2.3 (BLOC-1-related complex subunit 5)
- C37A5.11 (Very-long-chain 3-oxoacyl-CoA synthase)
- C45G9.11 (uncharacterized protein)
- C45G9.14 (uncharacterized protein)
- C49G7.10 (Anoctamin;Glycosyltransferase family 92 protein)
- C49G7.12 (Glycosyltransferase family 17 protein)
- C56E10.3 (Coiled-coil domain-containing protein 96)
- cal-8 (EF-hand domain-containing protein)
- ccpp-6 (Cytosolic carboxypeptidase 6)
- cfap-20 (Cilia- and flagella-associated protein 20)
- che-10 (Rootletin)
- ctc-2
- daf-7 (Dauer larva development regulatory growth factor daf-7)
- DH11.5 (C2 domain-containing protein)
- dhc-3 (Dynein Heavy Chain)
- dhrr-1 (G_PROTEIN_RECEP_F2_4 domain-containing protein)
- dyla-1 (DYnein Light chain, Axonemal p28 type)
- eat-4 (Major facilitator superfamily (MFS) profile domain-containing protein;putative vesicular glutamate transporter eat-4)
- efhc-1 (DM10 domain-containing protein)
- ets-5 (ETS domain-containing protein;ETS domain-containing transcription factor ets-5)
- F02C12.2 (DeHydrogenases, Short chain)
- F07A11.1 (uncharacterized protein)
- F13E6.2 (Adenylate kinase isoenzyme 5)
- F19B10.13 (Transposase)
- F36F2.8 (EB domain-containing protein)
- F36G3.3 (LITAF domain-containing protein)
- F41C3.7 (Ovule protein;WD_REPEATS_REGION domain-containing protein)
- F55D10.4 (G_PROTEIN_RECEP_F1_2 domain-containing protein)
- F58B4.2 (Cytochrome b5 heme-binding domain-containing protein)
- F58H7.1 (Fibronectin type-III domain-containing protein)
- flp-15 (FMRF-Like Peptide)
- flp-5 (GAKFIRF-amide)
- gasr-8 (uncharacterized protein)
- glam-1 (Glia associated membrane protein glam-1)
- glb-14 (Globin domain-containing protein)
- gst-5 (glutathione transferase;putative glutathione S-transferase 5)
- H40L08.3 (Kinetochore-associated protein 1;Non-specific serine/threonine protein kinase)
- hyls-1 (Centriolar and ciliogenesis-associated protein hyls-1;Hydrolethalus syndrome protein 1 homolog)
- K01B6.4 (Phage protein)
- K09E2.2 (Casc1_N domain-containing protein)
- K09F6.13 (Nuclear receptor domain-containing protein)
- lgc-38 (Gamma-aminobutyric acid receptor subunit beta)
- M70.3 (uncharacterized protein)
- mec-12 (Detyrosinated tubulin alpha-3 chain)
- mec-9 (Kunitz/Bovine pancreatic trypsin inhibitor domain protein)
- msa-1 (uncharacterized protein)
- nlp-16 (Histidine-rich glycoprotein-like)
- nlp-48 (Neuropeptide-Like Protein)
- nlp-58 (Neuropeptide-Like Protein)
- nlp-66 (Neuropeptide-Like Protein)
- nssp-38 (DUF7773 domain-containing protein)
- nssp-79 (DUF5354 domain-containing protein)
- nssp-82 (Neuropeptide-Like Protein)
- ocr-4 (Ion transport domain-containing protein)
- pcrg-1 (Parkin coregulated gene protein homolog)
- pnc-1 (nicotinamidase)
- pnc-2 (nicotinamidase)
- R02E12.4 (Tektin)
- R05G6.5 (Uroporphyrinogen-III synthase)
- R10H10.4 (DUF3149 domain-containing protein)
- rfip-1 (FIP-RBD domain-containing protein)
- rmd-5 (pseudo)
- rol-6 (Cuticle collagen rol-6)
- sox-3 (Transcription factor sox-3)
- syd-9 (Zinc finger protein syd-9)
- T04C10.3 (Coiled-coil domain-containing protein 96)
- T05C12.11 (uncharacterized protein)
- T15B7.15 (GRIP domain-containing protein)
- tmie-1 (Transmembrane inner ear)
- ttll-9 (putative tubulin polyglutamylase ttll-9)
- twk-23 (Potassium channel domain-containing protein)
- twnk-1 (SF4 helicase domain-containing protein)
- W03G9.9 (uncharacterized protein)
- Y102A11A.9 (HALZ domain-containing protein;Lebercilin domain-containing protein)
- Y15E3A.3 (RING-type E3 ubiquitin transferase)
- Y54G2A.18 (Endoplasmic reticulum transmembrane protein)
- Y67D8C.9 (Aminopeptidase)
- Y97E10AL.1 (Protein stum homolog)
- ZC581.9 (Protein kinase domain-containing protein)
- ZK512.7 (uncharacterized protein)
- ZK938.3 (ATPase AAA-type core domain-containing protein)
- znf-474 (C2HC/C3H-type domain-containing protein)
